# ZNF707 (zinc finger protein 707)

Organism: Homo sapiens
Source: ChEA3 tissue library, ovary
Content: genes co-expressed with the factor in samples of this tissue

Co-expressed genes (300):
SCRIB, PPP1R16A, GLI4, TNFRSF25, ZFTRAF1, ZNF517, LRRC14, PARP10, ABCA2, RTEL1-TNFRSF6B, GPAA1, SLC1A5, VPS51, CPSF1, ARHGAP39, ANAPC2, PCNX3, NPEPL1, TRPM5, HGH1, AJM1, RHOH, CCDC85C, GAK, CICP14,
ZDHHC8, B4GALT7, TNK2, EMC10, HAUS5, RP11-666F17.2, AHDC1, CELSR1, PIGQ, NEURL4, DNAJC5, ZSWIM4, WASH3P, MS4A2, PYCR3, C1orf159, PTPN23, SLC2A11, TMEM201, ZC3H3, SETD1B, UVSSA, SHARPIN, EFEMP2, ARFRP1,
VWA1, TIGD5, SLC33A2, PLXNA1, TESK1, TPPP, PRKCZ, SETD1A, ADCK5, DGKQ, BRD4, MEGF6, ZSCAN25, GMPPB, TRAPPC9, LZTR1, PTP4A3, LRPAP1, PFKL, MROH6, CC2D1A, DGAT1, DMWD, NCOR2, UCK1,
RABEP2, PIGL, DMPK, SLC12A7, ULK1, GGTLC5P, LRP3, PRELID1, ATP13A1, NPAS3, MIB2, TIMM29, DTX2P1, ARRDC1, CNNM4, P4HTM, ZBTB45, TONSL, ZNF526, MAMDC4, TRIM46, IRAK1, CEP170B, SPG7, HSF1,
LIMS2, AKT1, SLC26A1, SCRN2, MAD1L1, PLXNB2, ZNF276, TMEM8B, ATN1, SZT2, TNFRSF1A, ACTR1B, CLDN3, MROH1, WASH6P, MAP1S, LAMA5, TMEM39B, SEMA4C, UTP3, CTD-2192J16.24, NFIC, RBM14, LLGL1, SBF1,
SLC45A4, ZBTB46, INF2, ADGRL1, PKN1, MGAT3, ZC3H4, SBNO2, SGSM2, ANAPC5, CSKMT, MAPK15, ZNF513, DENND4B, FSCN2, FNTB, SNX21, IGF2, WNK2, PLEKHG5, CRAT, KLHL25, RAI1, TMEM129, MOB2,
CAMKK2, KMT2D, MED16, TRMT44, ZNF512B, JAG2, INTS11, PRDM15, FGFRL1, MYBBP1A, MTSS2, SRCAP, EP400, FZR1, ARFGAP1, TRMT61A, ADRA2C, FAM20C, PKD1P1, FBXL6, EXD3, WFS1, NOTCH1, CYP4F23P, KCNJ12,
RNF44, TRIM41, COL6A2, MAU2, RP13-128O4.3, BOP1, AMDHD2, VWCE, DGCR2, SPTBN2, IKBKG, CHST12, DAB2IP, UBAP1L, MXD4, DCAF15, ASPNAT, ADGRE5, ING5, KCNT1, PDLIM2, PTGES2, DVL1, TMEM175, ACAP3,
DOCK6, RBBP8NL, FAAP20, RPTOR, EPPK1, ACACB, MICALL2, CHFR, AP5B1, RIPOR3, ALG12, TMEM240, ZNF316, INTS1, FOXK1, HELZ2, WDR24, ARVCF, DENND6B, LCNL1, IDUA, RP11-63E16.1, RP11-307N16.7, GABRE, BRF1,
RP1-283E3.4, GAA, MGAT4B, GET4, NDOR1, NRBP2, RFX1, RP11-603B24.2, PLXNB1, JRK, RUNX1, STK11, SPHK2, TRMT1, TOP3B, CLEC16A, SGSM3, OR2B11, PTGER1, BCL3, ZNF628, ANKRD20A11P, TRAPPC12, WDR6, MLLT6,
MAFK, ZMIZ2, TMC5, RAB43, ADAMTSL2, OGFR, SETP8, AP2A1, WIZ, FPGS, POLD1, SCARF2, BCRP4, PACS2, TSPEAR, CACTIN, RP11-1217F2.1, OR13J1, ZNF341, PPP1R37, TBCD, RP11-20I23.1, THOC6, HDAC10, CCDC183,
TYSND1, RECQL4, RBM38, SACK1H, HCFC1, TCEA2, PNMA6A, POLR3E, GTPBP6, EPN1, CLPTM1, GPR137, MINK1, METTL13, PHB1P18, FBXO44, RHBDF1, WDR4, PLEKHF1, SLC2A6, OBSCN, LRP5, SNX8, OR7A15P, ZNF335
